microRNA set: ATP6V1G1P6
Species: Homo sapiens
Database: miEAA, NPInter precursor

microRNAs (1):
hsa-mir-6807
